HP_CHRONIC_SINUSITIS
Homo sapiens, MSigDB 2026.2.Hs, Human Phenotype Ontology

Chronic sinusitis. A chronic form of sinusitis. [https://orcid.org/0000-0002-0736-9199]

Exact source: HP:0011109

Members (72):
- DNAAF6 (dynein axonemal assembly factor 6)
- WFDC2 (WAP four-disulfide core domain 2)
- ODAD3 (outer dynein arm docking complex subunit 3)
- DNAH7 (dynein axonemal heavy chain 7)
- CFTR (CF transmembrane conductance regulator)
- DNAL1 (dynein axonemal light chain 1)
- TAP1 (transporter 1, ATP binding cassette subfamily B member)
- STK36 (serine/threonine kinase 36)
- DNAAF2 (dynein axonemal assembly factor 2)
- CFAP52 (cilia and flagella associated protein 52)
- DNAI2 (dynein axonemal intermediate chain 2)
- CFAP300 (cilia and flagella associated protein 300)
- RSPH9 (radial spoke head component 9)
- CFAP221 (cilia and flagella associated protein 221)
- NME8 (NME/NM23 family member 8)
- CCDC40 (coiled-coil domain 40 molecular ruler complex subunit)
- LRRC56 (leucine rich repeat containing 56)
- AIRE (autoimmune regulator)
- ZMYND10 (zinc finger MYND-type containing 10)
- BLNK (B cell linker)
- GAS2L2 (growth arrest specific 2 like 2)
- DNAH1 (dynein axonemal heavy chain 1)
- IGHG2 (immunoglobulin heavy constant gamma 2 (G2m marker))
- BRWD1 (bromodomain and WD repeat domain containing 1)
- FOXJ1 (forkhead box J1)
- LIG4 (DNA ligase 4)
- RSPH1 (radial spoke head component 1)
- ODAD1 (outer dynein arm docking complex subunit 1)
- CFAP45 (cilia and flagella associated protein 45)
- SPEF2 (sperm flagellar and cilia associated 2)
- IGKC (immunoglobulin kappa constant)
- DNAH5 (dynein axonemal heavy chain 5)
- NEK10 (NIMA related kinase 10)
- SASH3 (SAM and SH3 domain containing 3)
- DNAAF19 (dynein axonemal assembly factor 19)
- TAP2 (transporter 2, ATP binding cassette subfamily B member)
- RSPH4A (radial spoke head component 4A)
- MGP (matrix Gla protein)
- DNAH9 (dynein axonemal heavy chain 9)
- CFAP298 (cilia and flagella associated protein 298)
- TTC12 (tetratricopeptide repeat domain 12)
- TGFB1 (transforming growth factor beta 1)
- SPAG1 (sperm associated antigen 1)
- PGM3 (phosphoglucomutase 3)
- CFAP74 (cilia and flagella associated protein 74)
- DNAAF1 (dynein axonemal assembly factor 1)
- DNAAF5 (dynein axonemal assembly factor 5)
- RPGR (retinitis pigmentosa GTPase regulator)
- CCNO (cyclin O)
- HYDIN (HYDIN axonemal central pair apparatus protein)
- OFD1 (OFD1 centriole and centriolar satellite protein)
- DNAAF4 (dynein axonemal assembly factor 4)
- DRC2 (dynein regulatory complex subunit 2)
- DRC1 (dynein regulatory complex subunit 1)
- DNAH11 (dynein axonemal heavy chain 11)
- DNAAF11 (dynein axonemal assembly factor 11)
- DRC4 (dynein regulatory complex subunit 4)
- CSPP1 (centrosome and spindle pole associated protein 1)
- ODAD4 (outer dynein arm docking complex subunit 4)
- DNAJB13 (DnaJ heat shock protein family (Hsp40) member B13)
- NME5 (NME/NM23 family member 5)
- RNF168 (ring finger protein 168)
- DNAI1 (dynein axonemal intermediate chain 1)
- ODAD2 (outer dynein arm docking complex subunit 2)
- DAW1 (dynein assembly factor with WD repeats 1)
- CCDC39 (coiled-coil domain 39 molecular ruler complex subunit)
- CD79B (CD79b molecule)
- RSPH3 (radial spoke head 3)
- MCIDAS (multiciliate differentiation and DNA synthesis associated cell cycle protein)
- FCGR2A (Fc gamma receptor IIa)
- CLXN (calaxin)
- DNAAF3 (dynein axonemal assembly factor 3)
